# catabolic process

Organism: Mus musculus
Source: miEAA, miRPathDB GO Biological process mature

microRNAs (5):
mmu-miR-2861 mmu-miR-3080-3p mmu-miR-3093-3p mmu-miR-5124a mmu-miR-540-5p
